# GOBP_REGULATION_OF_OSTEOBLAST_PROLIFERATION

Organism: Mus musculus
Source: MSigDB 2026.2.Mm, GO biological process

regulation of osteoblast proliferation

Members (28):
Bcl2, Gata1, Nell1, Eif2ak2, Itgav, Rhoa, Plxnb1, Atraid, Npr3, Smad3, Mn1, Sox8, Gsk3b, Grem1, Sfrp1, Abl1, Igf1r, Lrp5, Hpse, Bmp2, Cthrc1, Itgb3, Gdpd2, Tmem119, Ccn1,
Ahr, Ltf, Fbln5

Exact source: GO:0033688
